Gene list: cpsf6
Species: Homo sapiens
Database: Harmonizome dataset GeneRIF Biological Term Annotations
Description: cleavage and polyadenylation specific factor 6, 68kDa. The protein encoded by this gene is one subunit of a cleavage factor required for 3' RNA cleavage and polyadenylation processing. The interaction of the protein with the RNA is one of the earliest steps in the assembly of the 3' end processing complex and facilitates the recruitment of other processing factors. The cleavage factor complex is composed of four polypeptides. This gene encodes the 68kD subunit. It has a domain organization reminiscent of spliceosomal proteins. [provided by RefSeq, Jul 2008] (NCBI Entrez Gene Database, 11052)
Set type: biological term
Association: gene-biological term associations from literature-supported statements describing functions of genes
Measurement: association by literature curation

Genes (3):
- TNPO3 (transportin 3)
- CPSF6 (cleavage and polyadenylation specific factor 6)
- HLA-B (major histocompatibility complex, class I, B)
